POP7
Homo sapiens, Enrichr library BioPlex 2017

Set type: proteins that physically interact with the named protein or belong to its complex
Resource: http://bioplex.hms.harvard.edu/

Genes (14):
- OSGEP (O-sialoglycoprotein endopeptidase)
- RPP25 (ribonuclease P/MRP subunit p25)
- KLHDC3 (kelch domain containing 3)
- POP4 (POP4 ribonuclease P/MRP subunit)
- CCDC59 (coiled-coil domain containing 59)
- KBTBD7 (kelch repeat and BTB domain containing 7)
- SART3 (spliceosome associated factor 3, U4/U6 recycling protein)
- RBM4 (RNA binding motif protein 4)
- NPM1 (nucleophosmin 1)
- C18ORF21
- RRP8 (ribosomal RNA processing 8)
- RPP21 (ribonuclease P subunit p21)
- ENSA (endosulfine alpha)
- RPP30 (ribonuclease P/MRP subunit p30)
